Set: HP_ABNORMAL_SUBCUTANEOUS_FAT_TISSUE_DISTRIBUTION
Species: Homo sapiens
Database: MSigDB 2026.2.Hs, Human Phenotype Ontology
Description: Abnormal subcutaneous fat tissue distribution
Exact source: HP:0007552

Members (9):
AKT1 ATP6V0A2 ATP6V1A ATP6V1E1 PIK3CA PMM2 PORCN TBL1XR1 TGFB1
